RNA polymerase III type 3 promoter sequence-specific DNA binding
Mus musculus, miEAA, miRPathDB GO Molecular function mature

microRNAs (1):
mmu-miR-5107-5p
